Organism: Danio rerio
Source: Gene Ontology annotations
Aspect: molecular function
Further genes annotated only to more specific terms: 4268
Evidence codes: IDA direct assay; IEA electronic annotation

Genes annotated directly (1):
- tigarb (TP53 induced glycolysis regulatory phosphatase b): enables, IDA PMID:19015259; IEA

Genes annotated directly: enables, IEA (167):
aadac, abhd5b, abhd8a, abhd8b, accs, aclya, aclyb, acsf2, adsl, ahnak, aldh18a1, aldh1l2, amy2al1, angel1, angel2, apex1, aptx, auh, azin1a, azin1b, bcat2, blvrb, cdkal1, ckba, ckma,
ckmt2a, cnot6a, cnot6l, cpt1a2b, crppa, d2hgdh, degs2, dnase1l1, dnase1l4.1, echdc1, echdc2, echs1, eci1, ehhadh, elp3, epha6, ephx4, ephx5, ercc5, exo1, fah, fahd2a, fen1, fh, flad1,
ftcd, gbe1a, gbe1b, glrx2, glulc, got2a, gphna, gphnb, hacl2, hal, hint3, hmgcll1, idi1, impdh1a, impdh1b, impdh2, kank1b, kat6b, ldha, ldhba, ldhbb, ldhd, lias, lrp13a, marc1,
mbd4, mdh1aa, mdh1ab, mdh1b, mest, mgmt, mocos, mocs1, moxd1, moxd1l, mpg, mtap, mthfd1a, mthfd2l, mutyh, myo5aa, myo5ab, myo5b, nampt2, nampt3.1, nampt3.2, nampt4.1, nceh1b.2, nmnat1, nmnat2,
nmnat3, nocta, noctb, nthl1, nuggc.1, nuggc.2, nuggc.3, ogg1, oplah, pam, pbld2, pcxa, pcxb, pcyt1bb, pde12, pfkfb1, pfkfb2b, pfkfb4a, pfkfb4b, pgam1b, pgghg, pgs1, phyh, pla2g6, pld1a,
pld1b, pld2, pld3, pld5, pld7, pnp6, pnpla1, pnpla8, ppcdc, qrsl1, qtgal, riok2, rngtt, rsad1, rsad2, si:ch211-168k14.2, si:ch211-256m1.8, si:dkey-25e12.3, si:dkey-266f7.5, si:dkey-29j8.3, si:dkey-96f10.1, smpd2a, smpd2b, smpd5, srm,
suclg2, sugct, tat, tdp2a, tdp2b, tigara, tp53rk, txnrd3, tyw1, uevld, ugl, upp1, wwp1, wwp2, zgc:101569, zgc:110269, zgc:152951

GO term: catalytic activity
Catalysis of a biochemical reaction at physiological temperatures. In biologically catalyzed reactions, the reactants are known as substrates, and the catalysts are naturally occurring macromolecular substances known as enzymes. Enzymes possess specific binding sites for substrates, and are usually composed wholly or largely of protein, but RNA that has catalytic activity (ribozyme) is often also regarded as enzymatic.
Identifier: GO:0003824
Synonyms: enzyme activity
Parent terms: is a molecular_function
Child terms with annotated genes: cyclase activity (28); oxidoreductase activity (476); transferase activity (1873); hydrolase activity (1774); lyase activity (142); isomerase activity (266); ligase activity (117); demethylase activity (33); peptidoglycan muralytic activity (3); catalytic activity, acting on a protein (1906); catalytic activity, acting on a nucleic acid (422); deacylase activity (53)
